Organism: Homo sapiens
Source: Harmonizome
Protein domains predicted for gene products based on sequence similarity to known domain signatures

## Nuclear factor hnRNPA1
Genes: HNRNPA1L2

## Aquaporin 5
Genes: AQP5

## Protein S100-A5
Genes: S100A5

## Putative helicase MOV-10
Genes: MOV10

## Protein of unknown function DUF2366
Genes: TIMM29

## Beta-adducin
Genes: ADD2

## Protein of unknown function DUF408
Genes: RPAP2

## SUMO-conjugating enzyme Ubc9
Genes: UBE2I

## Gap junction alpha-1 protein (Cx43)
Genes: GJA1

## Alpha-synuclein
Genes: SNCA

## Talin-1
Genes: TLN1

## Aurora-A binding
Genes: TPX2

## Spondin, N-terminal
Genes: SPON1, SPON2

## FFD box
Genes: LSM14A, LSM14B

## HAS subgroup
Genes: EP400, SMARCA2, SMARCA4

## Alpha 2B adrenoceptor
Genes: ADRA2B

## POLO box duplicated domain
Genes: PLK1, PLK2, PLK3, PLK4

## Domain of unknown function DUF3449
Genes: SF3A3

## Peptidase S16, Lon C-terminal
Genes: LONP1, LONP2

## Phosphatidate cytidylyltransferase, eukaryota
Genes: CDS1, CDS2

## Neuropeptide Y5 receptor
Genes: NPY5R

## Alpha-2-glucosyltransferase Alg10
Genes: ALG10, ALG10B

## Carboxypeptidase M
Genes: CPM

## Pericentriolar material 1 protein
Genes: PCM1

## Aquaporin 11/12
Genes: AQP11, AQP12A, AQP12B

## Sororin protein
Genes: CDCA5

## Hyaluronidase PH20
Genes: SPAM1

## Protein of unknown function DUF1358
Genes: TMEM242

## Neurokinin-B/Tachykinin-3
Genes: TAC3

## Rapamycin-insensitive companion of mTOR, domain 5
Genes: RICTOR


Collection: InterPro Predicted Protein Domain Annotations
